Organism: Drosophila melanogaster
Source: Gene Ontology annotations
Aspect: molecular function
Evidence codes: IEA electronic annotation

Genes annotated directly (1):
- CG11241 (uncharacterized protein): enables, IEA

GO term: (R)-3-amino-2-methylpropionate:pyruvate transaminase activity
Catalysis of the reaction: (R)-3-amino-2-methylpropanoate + pyruvate = 2-methyl-3-oxopropanoate + L-alanine.
Identifier: GO:0047305
Synonyms: (R)-3-amino-2-methylpropanoate aminotransferase activity; (R)-3-amino-2-methylpropanoate transaminase activity; (R)-3-amino-2-methylpropionate transaminase activity; (R)-3-amino-2-methylpropionate-pyruvate aminotransferase activity; (R)-3-amino-2-methylpropionate-pyruvate transaminase activity
Parent terms: is a transaminase activity
